Organism: Mus musculus
Source: MSigDB 2026.2.Mm, GO biological process

Members (45):
Pla2g10, Cacna1h, Iftap, Crisp4, Lcn6, Gm773, Trim36, Ccdc87, Rab3a, Stxbp1, Stx2, Plcb1, Glipr1l1, Syt6, Zp3, Abhd2, Spesp1, Plb1, Fer1l5, Prnd, Adcy3, Gpx5, Prss37, Iqcf1, Eqtn,
Trpc2, Syt8, Unc13b, Rims1, Spink13, B4galt1, Clpsl2, Garin1b, Glra1, Fam170b, Pkdrej, Glrb, Spink1, Gnpda1, Hyal3, Hvcn1, Pcsk4, Plcd4, Acr, Tnp2

Gene set: GOBP_ACROSOME_REACTION
acrosome reaction
Exact source: GO:0007340
